Gene list: rnps1
Species: Homo sapiens
Database: Harmonizome dataset GeneRIF Biological Term Annotations
Description: RNA binding protein S1, serine-rich domain. This gene encodes a protein that is part of a post-splicing multiprotein complex involved in both mRNA nuclear export and mRNA surveillance. mRNA surveillance detects exported mRNAs with truncated open reading frames and initiates nonsense-mediated mRNA decay (NMD). When translation ends upstream from the last exon-exon junction, this triggers NMD to degrade mRNAs containing premature stop codons. This protein binds to the mRNA and remains bound after nuclear export, acting as a nucleocytoplasmic shuttling protein. This protein contains many serine residues. Several transcript variants encoding different isoforms have been found for this gene. [provided by RefSeq, Nov 2013] (NCBI Entrez Gene Database, 10921)
Set type: biological term
Association: gene-biological term associations from literature-supported statements describing functions of genes
Measurement: association by literature curation

Genes (4):
PNN, RNPS1, SRSF1, UPF3B
